Organism: Homo sapiens
Source: singleCellBase
Tissue: Skin

Markers, PMID 30388455 (39):
ATAD2, BLM, BRIP1, CASP8AP2, CCNE2, CDC45, CDC6, CDCA7, CENPU, CHAF1B, CLSPN, DSCC1, DTL, E2F8, EXO1, FEN1, GINS2, GMNN, HELLS, MCM2, MCM4, MCM5, MCM6, MSH2, NASP,
PCNA, POLA1, POLD3, PRIM1, RAD51, RAD51AP1, RFC2, RPA2, RRM1, RRM2, SLBP, TIPIN, TYMS, UBR

Markers, PMID 30388455 (37):
BUB1, CKAP2, CDCA3, CDCA2, KIF2C, CENPA, PIMREG, CCNB2, AURKA, AURKB, GAS2L3, CKAP5, CDCA8, CDK1, CKS1B, CENPE, KIF23, JPT1, ANP32E, DLGAP5, BIRC5, HMGB2, CKS2, CKAP2L, CDC25C,
CTCF, HJURP, GTSE1, KIF11, KIF20B, HMMR, CDC20, G2E3, CENPF, ANLN, ECT2, CBX5

Cell type: Cell cycling cells, Skin
Subtypes: G1/S phase; G2/M phase
Papers: A Cancer Cell Program Promotes T Cell Exclusion and Resistance to Checkpoint Blockade
